Set: Nail dysplasia isolated congenital
Species: Homo sapiens
Database: Enrichr library Rare Diseases AutoRIF Gene Lists
Set type: genes associated with a disease
Resource: https://amp.pharm.mssm.edu/geneshot/

Genes (12):
EDA, WNT5A, WNT3, COL4A5, WNT3A, COL4A3, COL5A1, TP63, FZD6, COL4A4, WT1, SMARCAD1
